Organism: Homo sapiens
Source: Enrichr library Rummagene kinases
Set type: gene sets mined from supplementary tables of open-access papers
Resource: https://rummagene.com/

Genes (50):
ACVR2A, ANK3, AR, AVPR1A, B4GALT6, BCL2L1, CD302, CRISPLD2, CYP7B1, DAB1, DNASE1L1, EEF1A2, ELMO1, EPHX2, F3, FAM111A, FRAS1, GNG11, GPRC5C, HOPX, IGSF10, IL17RC, ITGA3, KCNAB1, KIT,
LARP6, MAF, MET, MX1, MX2, OLFM2, PCDH9, PDE3A, PFKL, PLXDC2, RBMS3, SDK1, SERPINB9, SFRP4, SLCO4C1, SNRPE, SPATA13, TBC1D1, TLR3, TMEM119, TNFRSF10A, TNFRSF10B, TNFRSF10C, TNFRSF10D, TPM2

Gene list: PMC6308911-mmc1.xlsx-ENCODE IR IGH NGH-Unnamed 31 INSR
Study: PMC6308911
